Organism: Homo sapiens
Source: Probes & Drugs

Targets (10):
- ACHE (acetylcholinesterase (Yt blood group)): biochemical pActivity 4.05
- AKR1B1 (aldo-keto reductase family 1 member B): biochemical pActivity 4.22
- CA12 (carbonic anhydrase 12): biochemical pActivity 8.31
- CA2 (carbonic anhydrase 2): biochemical pActivity 6.78
- CA4 (carbonic anhydrase 4): biochemical pActivity 5.25
- CA7 (carbonic anhydrase 7): biochemical pActivity 6.37
- DYRK1A (dual specificity tyrosine phosphorylation regulated kinase 1A): biochemical pActivity 5.17
- NEU1 (neuraminidase 1): biochemical pActivity 4.53
- P4HB (prolyl 4-hydroxylase subunit beta): biochemical pActivity 4.72
- PTPN1 (protein tyrosine phosphatase non-receptor type 1): biochemical pActivity 4.22

Compound: ASTRAGALIN
